Disease: progressive multifocal leukoencephalopathy
Species: Xenopus laevis
Database: Alliance of Genome Resources disease annotations
Description: A viral infectious disease that involves reactivation of JC polyomavirus (Betapolyomavirus secuhominis) in immune-compromised individuals which causes the loss of white matter (which is made up of myelin, a substance the surrounds and protects nerve fibers) in multiple areas of the brain. The symptoms include hemiparesis, aphasia, dysarthria, hemianopia, cognitive impairment and coma.
Identifier: DOID:643
Synonyms: JC polyomavirus encephalitis; JC polyomavirus encephalopathies; JC polyomavirus encephalopathy; PML; progressive multifocal leukoencephalopathies
Parent terms: is a demyelinating disease; is a viral encephalitis; is a Polyomavirus Infections; is a Leukoencephalopathies; is a Slow Virus Diseases
Evidence codes: IEA electronic annotation

Associated genes (2):
- nefl.L (neurofilament light chain L homeolog): marker via orthology, IEA based on NEFL (Hsa)
- nefl.S (neurofilament light chain S homeolog): marker via orthology, IEA based on NEFL (Hsa)
